# vitamin A metabolic process

Organism: Sus scrofa
Source: Gene Ontology annotations
Aspect: biological process
Evidence codes: IBA biological aspect of ancestor; IEA electronic annotation

The chemical reactions and pathways involving any of the vitamin A compounds, retinol, retinal (retinaldehyde) and retinoic acid, all of which are derivatives of beta-carotene.

Genes annotated directly (2):
- LRAT (lecithin retinol acyltransferase): involved in, IBA
- RBP1 (retinol binding protein 1): involved in, IEA

Identifier: GO:0006776
Synonyms: vitamin A metabolism
Parent terms: is a retinoid metabolic process
